Disease: global developmental delay-visual anomalies-progressive cerebellar atrophy-truncal hypotonia syndrome
Species: Homo sapiens
Database: GenCC gene-disease validity submissions
Identifier: MONDO:0018822

Genes (1):
- EMC1 (ER membrane protein complex subunit 1): supportive (autosomal dominant, Orphanet) PMID:26942288
